Organism: Danio rerio
Source: Alliance of Genome Resources disease annotations
Evidence codes: IEA electronic annotation

Associated genes (6):
- mhc2dab (major histocompatibility complex class II DAB gene): implicated via orthology, IEA based on HLA-DQB1 (Hsa)
- cd28 (CD28 molecule): implicated via orthology, IEA based on CTLA4 (Hsa)
- mhc2dcb (major histocompatibility complex class II DCB gene): implicated via orthology, IEA based on HLA-DQB1 (Hsa)
- mhc2d8.45b1 (major histocompatibility complex class II d8.45b1): implicated via orthology, IEA based on HLA-DQB1 (Hsa)
- mhc2dgb (major histocompatibility complex class II DGB gene): implicated via orthology, IEA based on HLA-DQB1 (Hsa)
- mhc2dbb (major histocompatibility complex class II DBB gene): implicated via orthology, IEA based on HLA-DQB1 (Hsa)

Disease: immunoglobulin alpha deficiency
A B cell deficiency that is an autosomal recessive disorder that has material basis in mutation in the IgA (CD79 alpha) antigen receptor.
Identifier: DOID:0060025
Synonyms: gamma-A-globulin deficiency; IgA deficiencies; IgA deficiency
Parent terms: is a autosomal recessive disease; is a dysgammaglobulinemia; is a B cell deficiency
